Set: Myoinositol
Species: Homo sapiens
Database: Harmonizome dataset HMDB Metabolites of Enzymes
Description: An inositol having myo- configuration. (Chemical Entities of Biological Interest Ontology, CHEBI_17268)
Link: http://www.hmdb.ca/metabolites/HMDB00211
Set type: metabolite
Association: protein-metabolite associations by manual literature curation
Measurement: association by literature curation

Genes (7):
BPNT2, CDIPT, GDE1, GLA, IMPA1, IMPA2, MIOX
